Gene list: LIN7C
Species: Homo sapiens
Database: Enrichr library BioPlex 2017
Set type: proteins that physically interact with the named protein or belong to its complex
Resource: http://bioplex.hms.harvard.edu/

Genes (19):
- APC (APC regulator of Wnt signaling pathway)
- MPP7 (MAGUK p55 scaffold protein 7)
- PALS1 (protein associated with LIN7 1, MAGUK p55 family member)
- LIN7B (lin-7 cell polarity scaffold B)
- MPP3 (MAGUK p55 scaffold protein 3)
- APBA1 (amyloid beta precursor protein binding family A member 1)
- ABLIM1 (actin binding LIM protein 1)
- KIF26B (kinesin family member 26B)
- MPP2 (MAGUK p55 scaffold protein 2)
- DLG1 (discs large MAGUK scaffold protein 1)
- PXDC1 (PX domain containing 1)
- ARHGEF26 (Rho guanine nucleotide exchange factor 26)
- MPDZ (multiple PDZ domain crumbs cell polarity complex component)
- PALS2 (protein associated with LIN7 2, MAGUK p55 family member)
- PATJ (PATJ crumbs cell polarity complex component)
- NSUN2 (NOP2/Sun RNA methyltransferase 2)
- CASK (calcium/calmodulin dependent serine protein kinase)
- SLC20A1 (solute carrier family 20 member 1)
- ABLIM2 (actin binding LIM protein family member 2)
